Organism: Mus musculus
Source: PTMsigDB
Category: kinase substrate sites curated by PhosphoSitePlus

Substrates and sites (3):
- O70468: S302
- Prkd1 (protein kinase D1): S744; S748; S916; S203
- Prkd2 (protein kinase D2): S873

Kinase: PRKD1/Prkd1
